cellular response to salt (GO:1902075)
Caenorhabditis elegans, WormEnrichr library GO Biological Process GeneRIF Predicted zscore

Set type: genes predicted for the term from their co-expression with genes already linked to it

Genes (199):
abts-3 acr-12 acr-2 acy-2 aex-3 amt-3 apt-9 arcp-1 arrd-6 B0222.1 bug-1 C01C4.2 C03H5.6 C06E7.2 C29H12.6 C34B4.3 cab-1 cah-2 cah-6 cal-4 cdka-1 cest-19 cha-1 cho-1 cle-1
clh-2 cmk-1 cpna-5 daf-37 degt-1 dgk-3 dgk-5 DH11.5 dmsr-8 dop-2 dop-5 drn-1 egl-21 exp-2 F02C12.2 F10E7.9 F20A1.4 F25E5.16 F28E10.1 F32B4.5 F37A4.6 F44G4.7 F54G2.1 F57C7.4 flp-1
flp-9 fmil-1 frm-8 frpr-2 frpr-9 gar-2 gbb-2 gcy-18 gcy-8 glc-3 glr-5 gpr-158 ida-1 ift-139 ilcr-1 ins-30 jip-1 jnk-1 K02F2.5 K09E4.4 kcnl-1 kcnl-3 kcnl-4 klp-13 kvs-2
kvs-3 lgc-38 lgc-39 lgc-4 lgc-46 lgc-56 lgc-57 lgc-58 lge-1 lim-4 lron-4 lron-5 lron-6 madd-4 marc-5 mcp-1 mec-10 mec-17 mec-18 mec-4 mec-7 mec-9 mfsd-6 mgl-3 mtd-1
nca-2 ncx-4 nhr-158 nlp-21 nlp-99 nmr-2 npr-16 npr-18 npr-2 npr-27 npr-29 npr-3 nrsn-1 nrx-1 nssp-30 nssp-52 oig-5 pde-1 pde-4 pdf-1 pgal-1 pghm-1 pll-1 prhg-1 ptp-3
qui-1 R02D5.6 R13H7.2 rab-3 rbf-1 rga-6 rgs-6 sbt-1 scd-2 ser-2 ser-7 shk-1 shl-1 sipa-1 snet-1 snn-1 snt-4 snt-7 sol-1 sphr-1 sprr-1 sra-12 sre-23 sri-2 srsy-2
srw-10 sto-2 str-38 sul-2 syd-1 T06G6.3 T09B9.3 T13A10.2 T27A10.2 T28D6.5 tag-180 tbc-18 tbc-8 tmem-132 trk-1 tsp-7 twk-17 twk-43 tyra-2 tyra-3 ubc-17 unc-10 unc-104 unc-119 unc-17
unc-18 unc-2 unc-25 unc-41 unc-46 unc-77 unc-79 unc-80 VM106R.1 W02C12.2 W05H12.1 xbx-9 Y106G6G.2 Y119C1B.3 Y53F4B.12 Y54G2A.26 Y6B3B.7 Y73F8A.5 ZC443.4 ZC581.9 ZK1067.4 ZK265.7 ZK54.3 znf-474
